vitamin metabolic disorder
Xenopus laevis, Alliance of Genome Resources disease annotations

An inherited metabolic disorder resulting from a deficiency in vitamin or vitamin cofactor transport or metabolism.

Identifier: DOID:0050718
Parent terms: is a inherited metabolic disorder
Child terms with annotated genes: cerebral folate receptor alpha deficiency (1); vitamin B12 deficiency (10); autoinflammatory syndrome with cytopenia, hyperzincemia, and hypercalprotectinemia (2); craniosynostosis-scoliosis syndrome (2); combined immunodeficiency and megaloblastic anemia with or without hyperhomocysteinemia (1); familial isolated deficiency of vitamin E (1); pyridoxamine 5'-phosphate oxidase deficiency (1); hereditary folate malabsorption (1); glutamate formiminotransferase deficiency (1)
Evidence codes: IEA electronic annotation

Associated genes (1):
- slc5a6.L (solute carrier family 5 (sodium/multivitamin and iodide cotransporter), member 6 L homeolog): implicated via orthology, IEA based on SLC5A6 (Hsa)

Further genes annotated to more specific terms (20):
cblif.L, dhrs3.L, dhrs3.S, folr1.L, ftcd.L, fut2.L, fut2.S, gpx3.L, gpx3.S, mmachc.L, mthfd1.L, pnpo.S, prdx1.L, prdx1.S, pstpip1.L, pstpip1.S, slc46a1.L, tcn2.L, tcn2.S, ttpa.L
